ADLR
Caenorhabditis elegans, Alliance of Genome Resources curated wild-type expression

Amphid neuron, prob. chemosensory

Identifier: WBbt:0003995
Parent terms: is a lateral ganglion right neuron; is a ADL; is a head neuron; is a embryonic cell; part of amphid right sensillum

Genes expressed here (192):
- sre-21: (Nematoda Life Stage, in situ reporter) PMID:29293491
- srh-132: (Nematoda Life Stage, in situ reporter) PMID:15723796
- ttx-3: (Nematoda Life Stage, in situ reporter) PMID:11493519
- daf-11: (Nematoda Life Stage, in situ reporter) PMID:32193370
- sri-12: (Nematoda Life Stage, in situ reporter) PMID:29293491
- osm-3: (Nematoda Life Stage, in situ reporter) PMID:7714894
- ncx-6: (Nematoda Life Stage, in situ reporter) PMID:23893482
- arrd-17: (Nematoda Life Stage, in situ reporter) PMID:22300764
- dyf-11: (Nematoda Life Stage, in situ reporter) PMID:15693946
- nphp-1: (Nematoda Life Stage, in situ reporter) PMID:15817158; (Nematoda Life Stage, in situ reporter) PMID:15693946
- srh-211: (Nematoda Life Stage, in situ reporter) PMID:29293491
- nssp-62: (Nematoda Life Stage, in situ reporter) PMID:19875417
- srw-138: (Nematoda Life Stage, in situ reporter) PMID:29293491
- ceh-100: (L4 larva Ce, expression assay) PMID:32814896
- ocr-1: (Nematoda Life Stage, in situ reporter) PMID:12160748
- srh-193: (Nematoda Life Stage, in situ reporter) PMID:29293491
- srh-234: (Nematoda Life Stage, in situ reporter) PMID:25357003; (Nematoda Life Stage, in situ reporter) PMID:27487365
- tax-6: (Nematoda Life Stage, in situ reporter) PMID:11879652
- dkf-1: (Nematoda Life Stage, in situ reporter) PMID:16613841
- srh-74 (Serpentine Receptor, class H): (Nematoda Life Stage, in situ reporter) PMID:29672507; (Nematoda Life Stage, in situ reporter) PMID:29293491
- srh-130: (Nematoda Life Stage, in situ reporter) PMID:29293491
- srg-25: (Nematoda Life Stage, in situ reporter) PMID:29293491
- srz-24: (Nematoda Life Stage, in situ reporter) PMID:29293491; (Nematoda Life Stage, in situ reporter) PMID:29672507
- pkc-2: (Nematoda Life Stage, in situ reporter) PMID:28716951
- ceh-82: (L4 larva Ce, in situ reporter) PMID:32814896
- srv-3: (Nematoda Life Stage, in situ reporter) PMID:29293491
- gpc-1: (Nematoda Life Stage, in situ reporter) PMID:11867526
- gpa-1: (Nematoda Life Stage, in situ reporter) PMID:10192394; (Nematoda Life Stage, in situ reporter) PMID:33378642
- ins-16: (Nematoda Life Stage, in situ reporter) PMID:31676170
- sra-35: (Nematoda Life Stage, in situ reporter) PMID:29293491
- sre-27: (Nematoda Life Stage, in situ reporter) PMID:29293491
- dyf-2: (Nematoda Life Stage, in situ reporter) PMID:16957054
- daf-41: (Nematoda Life Stage, in situ reporter) PMID:25830239
- ceh-93: (L4 larva Ce, in situ reporter) PMID:32814896
- nmur-1: (Nematoda Life Stage, in situ reporter) PMID:32350283
- R102.2: (Nematoda Life Stage, in situ reporter) PMID:15693946
- ceh-48 (One cut domain family member): (L4 larva Ce, in situ reporter) PMID:32814896
- srv-12: (Nematoda Life Stage, in situ reporter) PMID:29293491
- str-217: (Nematoda Life Stage, in situ reporter) PMID:30258230
- srh-218: (Nematoda Life Stage, in situ reporter) PMID:29293491
- cnx-1: (Nematoda Life Stage, in situ reporter) PMID:16256074
- eat-4: (Nematoda Life Stage, in situ reporter) PMID:24243022; (Nematoda Life Stage, in situ reporter) PMID:33378642
- lin-4: (Nematoda Life Stage, in situ reporter) PMID:22692424
- srsx-37: (Nematoda Life Stage, in situ reporter) PMID:29293491; (Nematoda Life Stage, in situ reporter) PMID:24782565
- mir-234: (larva Ce, in situ reporter) PMID:31200102; (3-fold embryo Ce, in situ reporter) PMID:31200102; 2 more
- srz-56: (Nematoda Life Stage, in situ reporter) PMID:29293491
- srt-65: (Nematoda Life Stage, in situ reporter) PMID:29293491
- clc-6: (Nematoda Life Stage, in situ reporter) PMID:15693946
- npr-10: (Nematoda Life Stage, in situ reporter) PMID:34465863
- sri-50 (Serpentine Receptor, class H): (Nematoda Life Stage, in situ reporter) PMID:29672507; (Nematoda Life Stage, in situ reporter) PMID:29293491
- npr-11: (Nematoda Life Stage, in situ reporter) PMID:32576621
- flp-21: (Nematoda Life Stage, in situ reporter) PMID:15236235; (Nematoda Life Stage, in situ reporter) PMID:14555955; 1 more
- dyf-3: (Nematoda Life Stage, in situ reporter) PMID:15713455
- ceh-89: (L4 larva Ce, expression assay) PMID:32814896
- sri-45: (Nematoda Life Stage, in situ reporter) PMID:29672507; (Nematoda Life Stage, in situ reporter) PMID:29293491
- C33A12.4: (Nematoda Life Stage, in situ reporter) PMID:15693946
- mks-5: (Nematoda Life Stage, in situ reporter) PMID:21689635
- gpa-3: (Nematoda Life Stage, in situ reporter) PMID:9055081; (Nematoda Life Stage, in situ reporter) PMID:33378642
- skn-1: (Nematoda Life Stage, in situ reporter) PMID:33661901
- gcy-21 (Receptor-type guanylate cyclase gcy-21): (Nematoda Life Stage, in situ reporter) PMID:16547101
- exc-7: (newly molted young adult hermaphrodite Ce, expression assay) PMID:32550450
- srh-3: (Nematoda Life Stage, in situ reporter) PMID:29672507
- srd-32: (Nematoda Life Stage, in situ reporter) PMID:29293491
- srxa-14: (Nematoda Life Stage, in situ reporter) PMID:29293491
- ceh-38: (L4 larva Ce, in situ reporter) PMID:32814896
- daf-8: (Nematoda Life Stage, in situ reporter) PMID:20081192
- sre-44 (Serpentine Receptor, class E (Epsilon)): (Nematoda Life Stage, in situ reporter) PMID:29293491
- srm-4 (Serpentine Receptor, class M): (Nematoda Life Stage, in situ reporter) PMID:29293491
- osm-9: (Nematoda Life Stage, in situ reporter) PMID:33378642; (Nematoda Life Stage, in situ reporter) PMID:9334401
- sri-61: (Nematoda Life Stage, in situ reporter) PMID:29672507
- sra-14: (Nematoda Life Stage, in situ reporter) PMID:29293491
- sri-62: (Nematoda Life Stage, in situ reporter) PMID:29293491
- sro-1: (Nematoda Life Stage, in situ reporter) PMID:7585938; (Nematoda Life Stage, in situ reporter) PMID:33378642
- srh-139: (Nematoda Life Stage, in situ reporter) PMID:24782565
- nhr-79: (Nematoda Life Stage, in situ reporter) PMID:10545240
- nphp-4: (Nematoda Life Stage, in situ reporter) PMID:15693946
- srx-1: (Nematoda Life Stage, in situ reporter) PMID:29293491
- tub-1: (Nematoda Life Stage, in situ reporter) PMID:16054097
- sgk-1: (Nematoda Life Stage, in situ reporter) PMID:15068796
- srz-104: (Nematoda Life Stage, in situ reporter) PMID:29293491
- asna-1: (Nematoda Life Stage, in situ reporter) PMID:17289575
- ceh-30: (L4 larva Ce, in situ reporter) PMID:32814896
- srb-6: (Nematoda Life Stage, in situ reporter) PMID:33378642; (Nematoda Life Stage, in situ reporter) PMID:7585938; 1 more
- kvs-1: (Nematoda Life Stage, in situ reporter) PMID:12533541
- ncs-1: (Nematoda Life Stage, in situ reporter) PMID:28143932
- srh-25: (Nematoda Life Stage, in situ reporter) PMID:24782565
- hlh-2: (adult Ce, in situ reporter) PMID:29672507; (all stages Ce, in situ reporter) PMID:27487365; 2 more
- ceh-44: (L4 larva Ce, expression assay) PMID:32814896
- srh-279: (Nematoda Life Stage, in situ reporter) PMID:29293491
- egl-44 (TEA domain-containing protein;Transcription enhancer factor-like protein egl-44): (Nematoda Life Stage, in situ reporter) PMID:30291162
- tbb-4 (Tubulin beta-4 chain): (Nematoda Life Stage, in situ reporter) PMID:20421600
- gtr-1: (Nematoda Life Stage, in situ reporter) PMID:23554491
- nlp-7: (Nematoda Life Stage, in situ reporter) PMID:11717458; (Nematoda Life Stage, in situ reporter) PMID:15620651
- kqt-3: (Nematoda Life Stage, in situ reporter) PMID:15797864
- ceh-41: (L4 larva Ce, in situ reporter) PMID:32814896
- sra-13: (Nematoda Life Stage, in situ reporter) PMID:29293491
- gpa-5: (Nematoda Life Stage, immunohistochemistry) PMID:15342507
- ceh-21: (L4 larva Ce, in situ reporter) PMID:32814896
- rgs-3: (Nematoda Life Stage, in situ reporter) PMID:17196529
- msi-1: (Nematoda Life Stage, in situ reporter) PMID:24630719
- lin-11: (L4 larva Ce, in situ reporter) PMID:28215941; (Nematoda Life Stage, in situ reporter) PMID:33378642; 3 more
- jbts-14: (Nematoda Life Stage, in situ reporter) PMID:15693946
- peli-1: (Nematoda Life Stage, in situ reporter) PMID:21908398
- ceh-23: (L4 larva Ce, expression assay) PMID:32814896
- srh-79: (Nematoda Life Stage, in situ reporter) PMID:29293491
- ceh-32: (L4 larva Ce, expression assay) PMID:32814896; (Nematoda Life Stage, immunohistochemistry) PMID:11476572
- str-178: (Nematoda Life Stage, in situ reporter) PMID:29293491
- srh-270: (Nematoda Life Stage, in situ reporter) PMID:29293491
- gpa-15: (Nematoda Life Stage, in situ reporter) PMID:10192394
- srz-16: (Nematoda Life Stage, in situ reporter) PMID:29293491
- sru-4: (Nematoda Life Stage, in situ reporter) PMID:24782565
- mapk-15: (Nematoda Life Stage, in situ reporter) PMID:28745435; (Nematoda Life Stage, in situ reporter) PMID:29301909
- ift-81: (Nematoda Life Stage, in situ reporter) PMID:17535250
- gpa-11: (Nematoda Life Stage, in situ reporter) PMID:10192394
- maph-9: (Nematoda Life Stage, in situ reporter) PMID:15693946
- sre-43: (Nematoda Life Stage, in situ reporter) PMID:29293491
- tyra-3: (Nematoda Life Stage, in situ reporter) PMID:21412235
- sru-17: (Nematoda Life Stage, in situ reporter) PMID:29293491
- srh-68: (Nematoda Life Stage, in situ reporter) PMID:24782565
- unc-9: (Nematoda Life Stage, in situ reporter) PMID:19621339
- arr-1: (Nematoda Life Stage, in situ reporter) PMID:15878875
- inx-18 (Innexin): (Nematoda Life Stage, in situ reporter) PMID:19621339
- sre-1: (Nematoda Life Stage, in situ reporter) PMID:28143932; (Nematoda Life Stage, in situ reporter) PMID:7585938; 1 more
- nlp-10: (Nematoda Life Stage, in situ reporter) PMID:11717458
- ttx-7: (Nematoda Life Stage, in situ reporter) PMID:17158747
- nlp-8: (Nematoda Life Stage, in situ reporter) PMID:11717458
- srz-66: (Nematoda Life Stage, in situ reporter) PMID:29293491; (Nematoda Life Stage, in situ reporter) PMID:29672507
- pnc-1 (nicotinamidase): (Nematoda Life Stage, in situ reporter) PMID:24753121
- srx-44: (Nematoda Life Stage, in situ reporter) PMID:29293491; (Nematoda Life Stage, in situ reporter) PMID:27893361
- EGAP5.1: (Nematoda Life Stage, in situ reporter) PMID:19875417
- glp-1: (Nematoda Life Stage, in situ reporter) PMID:23305862
- lin-41: (Nematoda Life Stage, expression assay) PMID:35622497
- Y55D5A.1 (Mediator complex subunit 8): (Nematoda Life Stage, in situ reporter) PMID:15693946
- egl-43: (Nematoda Life Stage, immunohistochemistry) PMID:10049362
- che-3: (Nematoda Life Stage, in situ reporter) PMID:10790327
- inx-19 (Innexin-19): (Nematoda Life Stage, in situ reporter) PMID:17512411; (Nematoda Life Stage, in situ reporter) PMID:23093425
- unc-103: (Nematoda Life Stage, in situ reporter) PMID:12684455
- srz-1: (Nematoda Life Stage, in situ reporter) PMID:24782565
- hlh-3: (L1 larva Ce, in situ reporter) PMID:27487365; (fully-elongated embryo Ce, in situ reporter) PMID:27487365
- srh-199: (Nematoda Life Stage, in situ reporter) PMID:29293491
- ntr-2: (Nematoda Life Stage, in situ reporter) PMID:23112335; (Nematoda Life Stage, in situ reporter) PMID:23112336
- sri-28: (Nematoda Life Stage, in situ reporter) PMID:29293491
- odr-8: (Nematoda Life Stage, in situ reporter) PMID:24603482
- lite-1: (Nematoda Life Stage, in situ reporter) PMID:25640076
- sri-26: (Nematoda Life Stage, in situ reporter) PMID:29293491
- myrf-1: (Nematoda Life Stage, in situ reporter) PMID:21989027
- srz-99: (Nematoda Life Stage, in situ reporter) PMID:29293491
- sra-39: (Nematoda Life Stage, in situ reporter) PMID:15618405
- ser-6: (Nematoda Life Stage, in situ reporter) PMID:22124329
- srz-103 (Serpentine Receptor, class Z): (Nematoda Life Stage, in situ reporter) PMID:29293491; (Nematoda Life Stage, in situ reporter) PMID:33378642
- gpa-6: (Nematoda Life Stage, immunohistochemistry) PMID:15342507
- srh-281: (Nematoda Life Stage, in situ reporter) PMID:24782565
- ntr-1: (Nematoda Life Stage, in situ reporter) PMID:23112335
- ocr-2: (Nematoda Life Stage, in situ reporter) PMID:12160748; (Nematoda Life Stage, in situ reporter) PMID:15673683; 1 more
- flp-4: (Nematoda Life Stage, in situ reporter) PMID:15236235
- ceh-58: (L4 larva Ce, expression assay) PMID:32814896
- kqt-2: (Nematoda Life Stage, in situ reporter) PMID:30775442
- srh-220: (Nematoda Life Stage, in situ reporter) PMID:27508411; (Nematoda Life Stage, in situ reporter) PMID:28143932
- srh-4 (Serpentine Receptor, class H): (Nematoda Life Stage, in situ reporter) PMID:29293491
- cam-1: (Nematoda Life Stage, in situ reporter) PMID:10556063
- srz-102: (Nematoda Life Stage, in situ reporter) PMID:29293491
- svh-1: (Nematoda Life Stage, in situ reporter) PMID:22388962
- ceh-74 (Homeobox domain-containing protein): (L4 larva Ce, in situ reporter) PMID:32814896
- hlh-10: (larva Ce, in situ reporter) PMID:27487365; (adult Ce, in situ reporter) PMID:27487365
- selt-1.1: (all stages Ce, in situ reporter) PMID:28347729
- K07C11.10: (Nematoda Life Stage, in situ reporter) PMID:15693946
- odr-4 (Odorant response abnormal protein 4): (Nematoda Life Stage, in situ reporter) PMID:24603482; (Nematoda Life Stage, in situ reporter) PMID:9590179
- srh-5: (Nematoda Life Stage, in situ reporter) PMID:29293491
- srz-32: (Nematoda Life Stage, in situ reporter) PMID:29293491; (Nematoda Life Stage, in situ reporter) PMID:29672507
- ceh-39: (L4 larva Ce, in situ reporter) PMID:32814896
- osm-6: (Nematoda Life Stage, in situ reporter) PMID:9475731
- hlh-4: (elongating embryo Ce, in situ reporter) PMID:29672507; (larva Ce, in situ reporter) PMID:29672507; 4 more
- tmc-1: (Nematoda Life Stage, in situ reporter) PMID:23364694
- sri-9: (Nematoda Life Stage, in situ reporter) PMID:29293491
- syg-1: (Nematoda Life Stage, in situ reporter) PMID:19341471
- srn-1: (Nematoda Life Stage, in situ reporter) PMID:29293491
- cog-1: (Nematoda Life Stage, in situ reporter) PMID:12482710; (L4 larva Ce, in situ reporter) PMID:32814896
- ops-1: (Nematoda Life Stage, in situ reporter) PMID:28193866
- arrd-4: (Nematoda Life Stage, in situ reporter) PMID:15693946; (Nematoda Life Stage, in situ reporter) PMID:33378642
- srh-127: (Nematoda Life Stage, in situ reporter) PMID:33378642; (Nematoda Life Stage, in situ reporter) PMID:29293491
- ver-2: (Nematoda Life Stage, in situ reporter) PMID:12161275
- ceh-88: (L4 larva Ce, in situ reporter) PMID:32814896
- cank-26: (Nematoda Life Stage, in situ reporter) PMID:15693946
- srv-4: (Nematoda Life Stage, in situ reporter) PMID:29293491
- srz-61: (Nematoda Life Stage, in situ reporter) PMID:29672507
- ncx-7: (Nematoda Life Stage, in situ reporter) PMID:23893482
- qui-1: (Nematoda Life Stage, expression assay) PMID:35201977; (Nematoda Life Stage, in situ reporter) PMID:14988722
- str-90: (Nematoda Life Stage, in situ reporter) PMID:29293491
- srz-4: (Nematoda Life Stage, in situ reporter) PMID:29293491
- srz-6: (Nematoda Life Stage, in situ reporter) PMID:24782565
- sri-51: (Nematoda Life Stage, in situ reporter) PMID:15723796
- srh-266: (Nematoda Life Stage, in situ reporter) PMID:29293491
